Organism: Homo sapiens
Source: Harmonizome dataset CTD Gene-Chemical Interactions
Set type: chemical
Association: gene-chemical associations by manual literature curation
Measurement: association by literature curation

Genes (15):
AHR, CASP12, CASP3, CCL2, HAVCR1, HSPA5, MAPK1, MAPK3, MYD88, PLA2G4A, PLA2G5, PTGS2, TLR2, TNF, TRPV4

Gene list: Eicosanoids
Link: http://ctdbase.org/detail.go?type=chem&acc=D015777
